Organism: Mus musculus
Source: Alliance of Genome Resources curated wild-type expression
Aspect: anatomical structure
Further genes annotated only to more specific terms: 700

Genes expressed here (47):
- Acta1: (TS26, RT-PCR) PMID:23406902
- Actc1: (TS26, RT-PCR) PMID:23406902
- Ano1 (anoctamin 1, calcium activated chloride channel): (TS22, western) PMID:36388955; (TS27, immunohistochemistry) PMID:36388955; 2 more
- Arx (aristaless related homeobox): (TS28, RT-PCR) PMID:17932502; (TS24, RT-PCR) PMID:17932502
- Barx2 (BarH-like homeobox 2): (TS28, immunohistochemistry) PMID:22076929; (TS21, immunohistochemistry) PMID:22076929; 1 more
- Ccdc80 (coiled-coil domain containing 80): (TS25, northern) PMID:15325258; (TS27, northern) PMID:15325258
- Chrna1 (cholinergic receptor nicotinic alpha 1 subunit): (TS22, RNA in situ) PMID:18252226; (TS23, RNA in situ) PMID:18252226
- Chrnb1 (cholinergic receptor nicotinic beta 1 subunit): (TS22, RNA in situ) PMID:18252226; (TS28, western) PMID:25368159; 3 more
- Chrnd (cholinergic receptor, nicotinic, delta polypeptide): (TS23, RNA in situ) PMID:18252226; (TS22, RNA in situ) PMID:18252226
- Chrne (cholinergic receptor, nicotinic, epsilon polypeptide): (TS28, RNA in situ) PMID:16826520
- Chrng (cholinergic receptor, nicotinic, gamma polypeptide): (TS28, RNA in situ) PMID:16826520; (TS22, RNA in situ) PMID:16826520; 3 more
- Col15a1 (collagen, type XV, alpha 1): (TS28, immunohistochemistry) PMID:11827796; (TS21, immunohistochemistry) PMID:11827796; 1 more
- Col6a3 (collagen, type VI, alpha 3): (TS23, RNA in situ) PMID:8806434
- Crkl (Crk like proto-oncogene, adaptor protein): (TS26, immunohistochemistry) PMID:34163073
- Dcn (decorin): (TS22, immunohistochemistry) PMID:11357198; (TS21, immunohistochemistry) PMID:11357198
- Eno3: (TS28, RT-PCR) PMID:7556143
- Fbxo32 (F-box protein 32): (TS28, RT-PCR) PMID:27436578; (TS27, RT-PCR) PMID:27436578
- Fxr1 (FMR1 autosomal homolog 1): (TS23, RT-PCR) PMID:32328638
- Gja5 (gap junction protein, alpha 5): (TS22, RNA in situ) PMID:7771689
- Gm34220 (predicted gene, 34220): (TS27, RT-PCR) PMID:26658965; (TS28, RT-PCR) PMID:26658965
- Grb10 (growth factor receptor bound protein 10): (TS22, immunohistochemistry) PMID:12829789; (TS22, RNA in situ) PMID:12829789
- H19 (H19, imprinted maternally expressed transcript): (TS26, RT-PCR) PMID:23406902
- Hjv (hemojuvelin BMP co-receptor): (TS28, RNA in situ) PMID:15053976
- Igf2 (insulin-like growth factor 2): (TS26, RT-PCR) PMID:23406902
- Lama2 (laminin, alpha 2): (TS22, RNA in situ) PMID:8719886; (TS25, RNA in situ) PMID:8719886
- Ldb3 (LIM domain binding 3): (TS22, RNA in situ) PMID:10391924
- Lmna (lamin A): (TS24, immunohistochemistry) PMID:2680424; (TS21, immunohistochemistry) PMID:2680424; 3 more
- Magel2 (MAGE family member L2): (TS28, knock-in reporter) PMID:27436578; (TS28, RT-PCR) PMID:27436578; 2 more
- Matr3 (matrin 3): (TS27, immunohistochemistry) PMID:25574029
- Mir483 (microRNA 483): (TS26, RT-PCR) PMID:23406902
- Musk: (TS26, western) PMID:25368159; (TS28, western) PMID:25368159; 1 more
- Myod1 (myogenic differentiation 1): (TS26, RT-PCR) PMID:23406902
- Myog (myogenin): (TS23, immunohistochemistry) PMID:26586200; (TS22, immunohistochemistry) PMID:11357198; 6 more
- Ndrg2 (N-myc downstream regulated gene 2): (TS25, immunohistochemistry) PMID:16520977; (TS28, immunohistochemistry) PMID:16520977
- Nedd4 (neural precursor cell expressed, developmentally down-regulated 4): (TS26, knock-in reporter) PMID:19345204
- Pax3 (paired box 3): (TS21, knock-in reporter) PMID:15132998
- Pax7 (paired box 7): (TS21, knock-in reporter) PMID:15132998; (TS26, immunohistochemistry) PMID:22076929; 1 more
- Pomc (pro-opiomelanocortin-alpha): (TS25, immunohistochemistry) PMID:29316344
- Rapsn (receptor-associated protein of the synapse): (TS22, RNA in situ) PMID:18252226; (TS23, RNA in situ) PMID:18252226
- Sdc3 (syndecan 3): (TS21, immunohistochemistry) PMID:11357198
- Sgca (sarcoglycan, alpha (dystrophin-associated glycoprotein)): (TS26, RNA in situ) PMID:25091331; (TS26, RT-PCR) PMID:25091331; 6 more
- Srf (serum response factor): (TS26, RT-PCR) PMID:23406902
- Styxl2 (serine/threonine/tyrosine interacting like 2): (TS22, western) PMID:38829202
- Synpo2l (synaptopodin 2-like): (TS21, RNA in situ) PMID:21948713
- Tbx1 (T-box 1): (TS22, knock-in reporter) PMID:18816853
- Trim63 (tripartite motif-containing 63): (TS28, RT-PCR) PMID:27436578; (TS27, RT-PCR) PMID:27436578
- Ttn (titin): (TS21, RNA in situ) PMID:8604138

Structure: limb muscle
Identifier: EMAPA:36047
Parent terms: is a skeletal muscle; part of limb musculature
Child terms with annotated genes: hindlimb muscle (705); forelimb muscle (144)
